# metaphyseal chondrodysplasia-retinitis pigmentosa syndrome

Organism: Homo sapiens
Source: GenCC gene-disease validity submissions

Genes (1):
- CWC27 (CWC27 spliceosome associated cyclophilin): strong (autosomal recessive, Labcorp Genetics (formerly Invitae)) PMID:28285769; definitive (autosomal recessive, G2P) PMID:28285769 PMID:36718996; definitive (autosomal recessive, ClinGen) PMID:28285769 PMID:31481716; supportive (autosomal recessive, Orphanet) PMID:28285769

Identifier: MONDO:0009598
